posteromedial visual area
Mus musculus, Enrichr library Allen Brain Atlas

Set type: genes expressed above or below the brain average in a brain structure
Resource: http://www.brain-map.org/

Up-regulated or higher (301):
Abraxas1, Acsf3, Adpgk, Adrb1, Afap1l1, Ak2, Aoah, Ap4s1, Arfip1, Arfrp1, Arhgap1, Arhgap17, Arhgap32, Arl13b, Arpp21, Asap1, Atoh8, Atp12a, Atp6v1e2, Atpaf2, Bhlhe40, C10ORF107, C14ORF93, C17ORF53, C2ORF70,
C3ar1, Ca5b, Camp, Capn10, Casp8, Cbr3, Ccdc159, Ccdc182, Ccdc90b, Ccl24, Ccn1, Cdc42ep3, Cdh12, Cdh19, Cdkn1a, Cenpb, Cercam, Chrm4, CLEC18B, Cnot3, Crnkl1, Crybb1, Csta1, Cux2, Cxadr,
CXORF56, Cyb5rl, Dact2, Dctn6, Dennd5b, Dhh, Hrh2, Dio2, Dkk3, Dll4, Dmrt2, Dsg1a, Dusp14, Dusp3, Dusp6, Dvl2, Edn2, Egr1, Egr2, Egr3, Enam, Etv2, Fadd, Fbxl12, Fgf1,
Fgf5, Fhit, Fibin, Fos, Fosb, Frmd6, Fxyd4, Gadd45b, Gadd45g, Gale, Galnt7, Gatad2a, Gins2, Gipc2, Glp2r, Glt8d2, Gpr15, Gsc2, Hacd2, Haus7, Hdac7, Heatr5a, Hes5, Hhipl1, HIST2H2BF,
Hkdc1, Hmgcr, Hoxc12, Hrh1, Hsf1, Ica1l, Ier5, Ifitm3, Igsf9, Il17d, Il18r1, Il1f10, Il4ra, Iqcf5, Irak1bp1, Irs2, Jpt2, Jsrp1, Kcne3, Kcnh3, Kcnh5, Kcnmb3, Kcnq5, KIAA1107, KIAA1244,
KIAA1462, Kif2c, Klf15, Klf4, Klf9, Klhl10, Krt79, Lamc2, Lgals4, Litaf, LOC102723903, Lratd2, Lrg1, Lrig3, Lrrc19, Ltk, Lyl1, Mapk4, Meis3, Mertk, Mitd1, Mnt, Msrb3, Mto1, Mtpn,
Mybl1, Myl4, Myocd, Ncoa5, Nectin3, Net1, Nfix, Ngrn, Nherf4, Nlk, Nlrp2, Nmd3, Arc, Nop53, Nptx2, Nr4a1, Nr4a3, Nrk, Nup160, Or1b1, Or6f1, Osbpl10, Osbpl3, Otud6b, Otx1,
Pak5, Pak6, Pamr1, Pbk, Pcdha12, Pde3b, Pdlim1, Pdp1, Pdzrn3, Per1, Phf21b, Pigh, Pign, Pik3r1, Pim3, Pknox2, Plp2, Ccn3, Pnmt, Pole, Polr2c, Popdc2, Ppat, Ppfibp2, Pqbp1,
Prag1, Procr, Prr16, Prr3, Psd3, Psmc3ip, Psmd4, Ptgs2, Ptn, R3hdm2, Rac2, Raly, Rbm6, Rdm1, Rfx4, Rgmb, Rhbdl2, Rhbdl3, Cck, Rnf213, Rorb, Rpp25, Rtbdn, Rxrg, S100a1,
Sack1f, Sart1, Satb1, Satb2, Schip1, Senp7, Sf3b1, Sfxn3, Sgsm1, Sh3bp5l, Sirt6, Slamf6, Slc10a1, Slc16a11, Slc27a5, Slc4a10, Slc9a9, Smpdl3b, Smyd5, Sox17, Sox18, Spag5, Spats2l, Specc1l, Srp68,
St3gal5, Stard8, Stk35, Stk40, Ston2, Sumo2, Susd4, Syn1, Sypl2, Tab3, Tanc2, Tbc1d30, Tbr1, Tes, Tg, Tgfbr1, Tgm4, Tmem217, Tmem45b, Tmem82, Tnfrsf13c, Tnfrsf19, Tnrc18, Togaram1, Tram1l1,
Trib1, Trim29, Ttbk1, Txlnb, Ube2i, Ubtd2, Ulk3, Unc13a, Unc13c, Upb1, Upk2, Upk3b, Usp43, Vgll4, Vil1, Vps13a, Wdr82, Wnt10a, Xrcc1, Zbtb16, Zbtb45, Zdhhc16, Zfp281, Zfp74, ZNF606,
ZNF627

Down-regulated or lower (300):
Abca2, Abhd3, Abhd4, Accs, Ache, Adam11, Adamts12, Adamts5, Adcy5, Adgrg1, Adi1, Aimp2, Akap8, Als2, Ampd3, Amy2b, Ankrd55, Anln, Ano4, Apom, Arf6, Arhgef10, Aspm, Atp5pb, Aurkb,
B3galt5, Batf2, Bbox1, Bbs7, Bcs1l, Bpnt2, C12ORF10, C14ORF166, C16ORF13, C1ORF85, C20ORF96, C4ORF33, Ca2, Cab39l, Cables2, Cacng5, Caprin1, Capza1, Card9, Carhsp1, Carmil3, Ccdc85a, Cdh4, Cdk18, Cdr2l,
Cep120, Chst2, Cmpk1, Cmtm5, Cntn2, Col11a1, Cops5, Cr1l, Crat, Ctla4, Cxcl10, Daam2, Dbi, Dcaf10, Dck, Ddr1, Dennd1b, Dennd5a, Dgkq, Disp2, Dlk1, Dnaja4, Dpysl3, Dscam, Dtd1,
Dync1h1, Dync2h1, Eddm3b, Elof1, Endod1, Entpd3, Epm2aip1, Eri1, Fa2h, Fads1, Fah, Fam20c, Fastkd2, Fbxl4, Fhad1, Flt1, Fosl1, Fxr1, Fzd8, Gabarap, Galnt1, Garin5a, Gemin5, Get1, Gfra1,
Gimap8, Gjb1, Gjc3, Gkap1, Glo1, Gltp, Gmps, Gpr137, Gpr37, Gprc5b, Grb10, Grhl2, Gsto1, Gtf2i, Gtf3c5, H1f8, Has1, Haus8, Hdac3, Hmga1, Hook3, Hpse2, Hsd17b10, Htr2c, Idh2,
Idnk, Ift52, Immt, Impa2, Inpp5f, Iscu, Itgb1, Itpk1, Jund, Kcnj13, Kctd9, Kdm5d, Kif13b, Klhl17, Klhl24, Krtcap2, Lancl3, Ldhd, Ldlr, Letmd1, Lgals8, Lrrc49, Lsm10, Lss, Maged2,
Marco, Mepce, Mettl21a, Mgarp, Mia2, Morc3, Mpnd, Mrps22, Mrps23, Msl1, Msx2, Mag, Mtif2, Mttp, Mvk, Mylk, Myo3b, Myom2, Nbas, Ndufa7, Ndufaf1, Necab2, Nrf1, Nfkbie, Nfu1,
Ngdn, Nhs, Nipal4, Noc3l, Npc1, Nrbp1, Nsfl1c, Ntf5, Nts, Nudt1, Osbpl9, Ostc, P4ha2, Parn, Pcbp3, Pcmtd1, Pdcl3, Pdgfrl, Pdk4, Pecr, Phb1, Phlpp1, Pik3ap1, Pik3r4, Pink1,
Pla2g6, Plcl1, Plekhf2, Plekhg3, Plekhh1, Plg, Plk3, Pnpla2, Pnpo, Pofut2, Polr3e, Ppcdc, Ppcs, Ppih, Prelid3b, Prkdc, Psapl1, Psat1, Qdpr, Rab30, Radil, Rasgrp3, Rbm4, Ret, Retreg1,
Rfk, Rfxank, Rhbdf2, Rhog, Rimkla, Riok1, Rnaseh2a, Rpl18a, Rpl30, Rpp21, Rps12, Rps13, S100b, Sanbr, Sar1b, Scand1, Scpep1, Sec24d, Sema5a, Sema6d, Septin4, Sfn, Sh2d1b1, Shmt1, Slc16a4,
Slc17a6, Slc25a17, Slc38a1, Slc45a1, Slc5a3, Slc6a11, Slc6a9, Slc7a5, Slc8a3, Sms, Snapc2, Srbd1, Ssr1, Tbrg4, Tbxas1, Me1, Tcf15, Tcta, Tfpi, Tgds, Timcc, Tkt, Tmc4, Tmem125, Tmem14c,
Tmem186, Tmem25, Tmem63a, Tmpo, Top3a, Top3b, Tpp2, Tppp3, Traf5, Trmt11, Tubb4a, Txndc5, Ube2q2, Use1, Usp54, Vit, Vps11, Wscd1, Yif1a, Zbtb20, Zfp276, Zfp410, Zfp474, Zng1, Zxdc
